cone-rod dystrophy 11
Homo sapiens, GenCC gene-disease validity submissions

Identifier: MONDO:0012483

Genes (1):
- RAX2 (retina and anterior neural fold homeobox 2): strong (autosomal dominant, Labcorp Genetics (formerly Invitae)) PMID:12403708 PMID:15028672; strong (autosomal dominant, G2P) PMID:15028672 PMID:25789692; strong (autosomal dominant, PanelApp Australia) PMID:15028672 PMID:25789692
